# Hypomanganesemia

Organism: Homo sapiens
Source: Human Phenotype Ontology gene annotations

The concentration of manganese cation in the blood circulation is below the lower limit of normal.

Genes with this phenotype in their diseases (1):
- SLC39A8 (solute carrier family 39 member 8): SLC39A8-CDG (ORPHA:468699, very frequent)

Identifier: HP:0032098
Synonyms: Decreased manganese cation concentration; Decreased manganese cation level; Decreased manganese cation level in blood; Reduced manganese cation concentration; Reduced manganese cation level; Reduced manganese cation level in blood
Parent terms: is a Abnormal circulating manganese concentration
